Cell type: Extracellular matrix (ECM)-producing cell, Kidney
Species: Mus musculus
Database: CellMarker 2.0
Papers: Decoding myofibroblast origins in human kidney fibrosis. Nature 2020 (PMID 33176333)
Tissue: Kidney
Condition: normal

Marker genes (4):
- Col1a1 (collagen, type I, alpha 1): experiment (PMID 33176333)
- Pdgfra (platelet derived growth factor receptor, alpha polypeptide): experiment (PMID 33176333)
- Pdgfrb (platelet derived growth factor receptor, beta polypeptide): experiment (PMID 33176333)
- Postn (periostin, osteoblast specific factor): experiment (PMID 33176333)
